Organism: Homo sapiens
Source: Enrichr library Rare Diseases GeneRIF Gene Lists
Set type: genes associated with a disease
Resource: https://www.ncbi.nlm.nih.gov/gene/about-generif

Genes (17):
- MTRR (5-methyltetrahydrofolate-homocysteine methyltransferase reductase)
- ACE (angiotensin I converting enzyme)
- CBS (cystathionine beta-synthase)
- F2 (coagulation factor II, thrombin)
- MMACHC (metabolism of cobalamin associated C)
- MTHFR (methylenetetrahydrofolate reductase)
- NPPB (natriuretic peptide B)
- SERPINE1 (serpin family E member 1)
- FGB (fibrinogen beta chain)
- F5 (coagulation factor V)
- NOS3 (nitric oxide synthase 3)
- ITGB3 (integrin subunit beta 3)
- FTO (FTO alpha-ketoglutarate dependent dioxygenase)
- MTR (5-methyltetrahydrofolate-homocysteine methyltransferase)
- NOX1 (NADPH oxidase 1)
- APOA1 (apolipoprotein A1)
- SLC19A1 (solute carrier family 19 member 1)

Set: Homocysteinemia
